Therapeutic Target Database, successful target

Drugs by highest clinical status
Approved: Alemtuzumab
Phase 1: GZ402668

Function: May play a role in carrying and orienting carbohydrate, as well as having a more specific role.
Synonyms: Epididymal secretory protein E5; CDW52; CD52 antigen; CD52
Gene: CD52
Target: Cambridge pathology 1 antigen (CD52)
